Regulon: AT5G02460 binding targets (part 1 of 4)
Species: Arabidopsis thaliana
Database: Plant Cistrome DAP-seq (O'Malley et al. 2016)
Family: C2C2dof
Product: Dof-type zinc finger DNA-binding family protein
GEO sample: GSM1925175
Assay: DAP-seq on native, methylated leaf genomic DNA
Peaks: 30519
Target rule: peak summit from 1,000 bp upstream to 200 bp downstream of the gene start

Genes with a peak near their start (10540):
3BETAHSD/D1, 3xHMG-box1, 4CL1, 4CL8, A/N-InvB, AAC1, AACT1, AAE12, AAE13, AAE15, AAE16, AAE17, AAE18, AAE2, AAP1, AAP3, AAP7, AAPT2, AARE, AAS, AATP1, ABA4, ABAP1, ABC1, ABCA1,
ABCA10, ABCA11, ABCA12, ABCA7, ABCA9, ABCB1, ABCB11, ABCB12, ABCB13, ABCB15, ABCB19, ABCB24, ABCB27, ABCB28, ABCB6, ABCC11, ABCC2, ABCC3, ABCC4, ABCC5, ABCD1, ABCD2, ABCG1, ABCG10, ABCG11,
ABCG14, ABCG15, ABCG16, ABCG18, ABCG2, ABCG21, ABCG22, ABCG23, ABCG24, ABCG25, ABCG3, ABCG33, ABCG4, ABCG40, ABCG5, ABCG6, ABCG9, ABCI14, ABCI16, ABCI9, ABF4, ABI1, ABI2, ABI3, ABI5,
ABIL2, ABIL4, ABO3, ABO5, ACA1, ACA10, ACA2, ACA3, ACBP1, ACBP2, ACBP3, ACBP5, ACD11, ACD2, ACD32.1, ACHT4, ACHT5, ACI1, ACL, ACL5, ACLB-1, ACO2, ACR10, ACR11, ACR12,
ACR4, ACR5, ACR8, ACS, ACS10, ACS11, ACS2, ACS7, ACS9, ACT1, ACT12, ACT8, ACT9, ACX5, ACYB-2, ADC2, ADCL, ADF1, ADF10, ADF4, ADF5, ADF6, ADF7, ADG1, ADK1,
ADK2, ADNT1, ADR1, ADR1-L2, ADS1, ADS2, ADT2, AER, AFB4, AFB5, AFH1, AFH14, AFP2, AFP3, AGAL1, AGAL2, AGB1, AGC1.7, AGC2-1, AGD1, AGD13, AGD2, AGD4, AGD6, AGD8,
AGD9, AGF2, AGG2, AGG3, AGL103, AGL13, AGL14, AGL15, AGL18, AGL21, AGL23, AGL24, AGL28, AGL33, AGL34, AGL38, AGL41, AGL42, AGL48, AGL55, AGL56, AGL6, AGL61, AGL62, AGL65,
AGL66, AGL71, AGL72, AGL78, AGL8, AGL80, AGL85, AGL86, AGL90, AGL95, AGL97, AGL98, AGO10, AGO3, AGO4, AGO5, AGO9, AGP1, AGP10, AGP12, AGP18, AGP2, AGP20, AGP21, AGP24,
AGP26, AGP27, AGP31, AGP41, AGP9, AGT3, AHG1, AHL1, AHL18, AHL19, AHL22, AHP1, AHP3, AIF1, AIG2, AIG2L, AIL6, AIL7, AIM1, AIP2, AIR3, AIR9, AIRP1, AIRP2, AKINBETA1,
AKR4C8, AL2, AL4, AL5, AL6, AL7, ALA1, AlaAT1, ALAAT2, ALB3, ALDH10A8, ALDH10A9, ALDH12A1, ALDH2B4, ALDH3F1, ALDH3H1, ALDH3I1, ALE1, ALE2, ALG10, ALIS1, ALL1, ALMT12, ALMT6, ALMT9,
ALN, ALP, alpha-ADR, ALPHA-SNAP1, ALY1, AMT1;2, AMT2, AMY2, AMY3, AN3, ANAC087, ANL2, ANN6, ANNAT2, ANNAT3, ANNAT4, ANNAT7, ANT, ANTR2, ANX1, ANX2, AO, AO1, AOC2, AOS,
AOX1C, AOX2, AP1, AP2, AP3, AP4.3A, APC10, APC2, APC8, APG3, APG7, APG8A, APG9, APK2A, APK2B, APK3, APL, APL4, APO1, APO4, APRL6, APRR2, APS1, APS2, APT3,
APT4, APT5, APX2, AQI, AR192, AR401, ARA-2, ARA4, ARA6, ARAB-1, ARABIDILLO-1, ARABIDILLO-2, ARAC5, ARAC9, ARAD1, ARASP, ARC3, ARCK1, ARD3, AREB3, ARF1, ARF10, ARF11, ARF13, ARF16,
ARF17, ARF19, ARF2, ARF23, ARF3, ARF4, ARF9, ARFB1A, ARGAH1, ARI1, ARI10, ARI15, ARI16, ARI5, ARI8, ARI9, ARIA, ARK3, ARL, ARL2, ARLA1A, ARLA1B, ARLA1C, ARLA1D, ARO1,
ARO2, ARO4, ARP1, ARP4, ARP4A, ARPC1A, ARR11, ARR15, ARR3, ARR7, ARR9, ARV1, AS1, AS2, ASA1, ASD2, ASE1, ASE2, ASF1B, ASG5, ASG8, ASHH1, ASN3, ASP1, ASPGB1,
AST56, ASY2, ASY3, AT-HF, AT-HSFA7B, AT-HSFB2B, AT-P4H-1, At17.1, AT1G01073, AT1G01115, AT1G01240, AT1G01250, AT1G01260, AT1G01300, AT1G01305, AT1G01350, AT1G01390, AT1G01490, AT1G01500, AT1G01540, AT1G01570, AT1G01660, AT1G01710, AT1G01830, AT1G01840,
AT1G02020, AT1G02070, AT1G02074, AT1G02110, AT1G02260, AT1G02290, AT1G02300, AT1G02320, AT1G02360, AT1G02370, AT1G02380, AT1G02391, AT1G02470, AT1G02610, AT1G02620, AT1G02660, AT1G02710, AT1G02740, AT1G02770, AT1G02890, AT1G02952, AT1G03040, AT1G03050, AT1G03210, AT1G03220,
AT1G03260, AT1G03270, AT1G03280, AT1G03365, AT1G03440, AT1G03457, AT1G03540, AT1G03590, AT1G03620, AT1G03720, AT1G03730, AT1G03760, AT1G03810, AT1G03820, AT1G03830, AT1G03920, AT1G03982, AT1G04000, AT1G04030, AT1G04171, AT1G04210, AT1G04290, AT1G04320, AT1G04330, AT1G04340,
AT1G04350, AT1G04380, AT1G04430, AT1G04501, AT1G04555, AT1G04570, AT1G04645, AT1G04660, AT1G04684, AT1G04880, AT1G04900, AT1G04985, AT1G04990, AT1G05060, AT1G05080, AT1G05120, AT1G05150, AT1G05220, AT1G05240, AT1G05280, AT1G05290, AT1G05310, AT1G05320, AT1G05450, AT1G05520,
AT1G05540, AT1G05550, AT1G05577, AT1G05640, AT1G05650, AT1G05670, AT1G05675, AT1G05710, AT1G05730, AT1G05740, AT1G05805, AT1G05910, AT1G05920, AT1G05950, AT1G06020, AT1G06050, AT1G06060, AT1G06100, AT1G06137, AT1G06148, AT1G06149, AT1G06170, AT1G06210, AT1G06340, AT1G06360,
AT1G06420, AT1G06440, AT1G06450, AT1G06475, AT1G06510, AT1G06550, AT1G06560, AT1G06590, AT1G06610, AT1G06620, AT1G06690, AT1G06700, AT1G06710, AT1G06810, AT1G06840, AT1G06880, AT1G06890, AT1G06925, AT1G07030, AT1G07050, AT1G07120, AT1G07128, AT1G07135, AT1G07160, AT1G07170,
AT1G07175, AT1G07190, AT1G07200, AT1G07210, AT1G07220, AT1G07280, AT1G07300, AT1G07380, AT1G07473, AT1G07476, AT1G07480, AT1G07520, AT1G07650, AT1G07660, AT1G07680, AT1G07690, AT1G07700, AT1G07710, AT1G07760, AT1G07850, AT1G08035, AT1G08050, AT1G08125, AT1G08160, AT1G08165,
AT1G08315, AT1G08400, AT1G08410, AT1G08440, AT1G08590, AT1G08670, AT1G08710, AT1G08760, AT1G08890, AT1G08910, AT1G08940, AT1G09040, AT1G09060, AT1G09250, AT1G09260, AT1G09290, AT1G09320, AT1G09400, AT1G09410, AT1G09440, AT1G09460, AT1G09470, AT1G09480, AT1G09500, AT1G09510,
AT1G09520, AT1G09550, AT1G09575, AT1G09580, AT1G09625, AT1G09640, AT1G09645, AT1G09665, AT1G09710, AT1G09812, AT1G09880, AT1G09910, AT1G09980, AT1G10020, AT1G10040, AT1G10050, AT1G10095, AT1G10120, AT1G10455, AT1G10530, AT1G10585, AT1G10610, AT1G10650, AT1G10657, AT1G10682,
AT1G10717, AT1G10750, AT1G10780, AT1G10790, AT1G10820, AT1G10850, AT1G10900, AT1G11030, AT1G11040, AT1G11050, AT1G11060, AT1G11070, AT1G11090, AT1G11112, AT1G11120, AT1G11160, AT1G11170, AT1G11175, AT1G11185, AT1G11210, AT1G11220, AT1G11240, AT1G11362, AT1G11370, AT1G11380,
AT1G11550, AT1G11660, AT1G11710, AT1G11730, AT1G11820, AT1G11860, AT1G11925, AT1G11940, AT1G11950, AT1G11960, AT1G11970, AT1G11990, AT1G12000, AT1G12050, AT1G12070, AT1G12080, AT1G12120, AT1G12130, AT1G12170, AT1G12180, AT1G12190, AT1G12230, AT1G12330, AT1G12380, AT1G12423,
AT1G12440, AT1G12450, AT1G12490, AT1G12600, AT1G12620, AT1G12760, AT1G12805, AT1G12810, AT1G12930, AT1G13000, AT1G13010, AT1G13195, AT1G13200, AT1G13230, AT1G13360, AT1G13380, AT1G13390, AT1G13470, AT1G13480, AT1G13485, AT1G13520, AT1G13570, AT1G13605, AT1G13607, AT1G13630,
AT1G13635, AT1G13670, AT1G13830, AT1G13920, AT1G13930, AT1G13940, AT1G14040, AT1G14180, AT1G14200, AT1G14205, AT1G14330, AT1G14340, AT1G14450, AT1G14455, AT1G14460, AT1G14470, AT1G14480, AT1G14518, AT1G14580, AT1G14600, AT1G14630, AT1G14650, AT1G14686, AT1G14688, AT1G14710,
AT1G14730, AT1G14755, AT1G14770, AT1G14820, AT1G14910, AT1G14990, AT1G15060, AT1G15090, AT1G15240, AT1G15270, AT1G15280, AT1G15330, AT1G15350, AT1G15370, AT1G15420, AT1G15430, AT1G15450, AT1G15490, AT1G15650, AT1G15670, AT1G15730, AT1G15740, AT1G15757, AT1G15760, AT1G15772,
AT1G15790, AT1G15850, AT1G15860, AT1G15920, AT1G15970, AT1G16022, AT1G16210, AT1G16220, AT1G16310, AT1G16430, AT1G16500, AT1G16515, AT1G16520, AT1G16630, AT1G16635, AT1G16650, AT1G16670, AT1G16680, AT1G16750, AT1G16760, AT1G16840, AT1G16870, AT1G16930, AT1G16940, AT1G16950,
AT1G17080, AT1G17145, AT1G17300, AT1G17340, AT1G17345, AT1G17360, AT1G17450, AT1G17490, AT1G17500, AT1G17510, AT1G17570, AT1G17600, AT1G17610, AT1G17665, AT1G17744, AT1G17780, AT1G17830, AT1G17930, AT1G17940, AT1G18070, AT1G18090, AT1G18210, AT1G18265, AT1G18270, AT1G18280,
AT1G18290, AT1G18340, AT1G18382, AT1G18415, AT1G18430, AT1G18440, AT1G18460, AT1G18470, AT1G18610, AT1G18660, AT1G18720, AT1G18740, AT1G18745, AT1G18770, AT1G18773, AT1G18780, AT1G18810, AT1G18850, AT1G18871, AT1G18950, AT1G18990, AT1G19000, AT1G19010, AT1G19115, AT1G19160,
AT1G19170, AT1G19230, AT1G19320, AT1G19330, AT1G19340, AT1G19370, AT1G19430, AT1G19480, AT1G19500, AT1G19530, AT1G19600, AT1G19840, AT1G19880, AT1G19930, AT1G19970, AT1G20015, AT1G20120, AT1G20135, AT1G20170, AT1G20180, AT1G20210, AT1G20220, AT1G20360, AT1G20380, AT1G20400,
AT1G20500, AT1G20530, AT1G20540, AT1G20550, AT1G20640, AT1G20670, AT1G20680, AT1G20690, AT1G20735, AT1G20750, AT1G20760, AT1G20770, AT1G20800, AT1G20810, AT1G20823, AT1G20870, AT1G20890, AT1G20910, AT1G20925, AT1G20940, AT1G20970, AT1G21000, AT1G21060, AT1G21090, AT1G21140,
AT1G21200, AT1G21326, AT1G21327, AT1G21350, AT1G21380, AT1G21400, AT1G21500, AT1G21510, AT1G21520, AT1G21528, AT1G21530, AT1G21651, AT1G21660, AT1G21670, AT1G21740, AT1G21800, AT1G21810, AT1G21830, AT1G21835, AT1G21960, AT1G21975, AT1G21990, AT1G22010, AT1G22060, AT1G22065,
AT1G22110, AT1G22160, AT1G22170, AT1G22180, AT1G22190, AT1G22230, AT1G22330, AT1G22410, AT1G22420, AT1G22440, AT1G22460, AT1G22490, AT1G22550, AT1G22600, AT1G22610, AT1G22630, AT1G22700, AT1G22720, AT1G22730, AT1G22790, AT1G22810, AT1G22830, AT1G22882, AT1G22890, AT1G22930,
AT1G22970, AT1G22980, AT1G23000, AT1G23030, AT1G23050, AT1G23070, AT1G23074, AT1G23130, AT1G23149, AT1G23150, AT1G23180, AT1G23200, AT1G23201, AT1G23205, AT1G23270, AT1G23340, AT1G23440, AT1G23450, AT1G23510, AT1G23520, AT1G23530, AT1G23560, AT1G23700, AT1G23720, AT1G23910,
AT1G23940, AT1G24000, AT1G24030, AT1G24090, AT1G24130, AT1G24148, AT1G24210, AT1G24256, AT1G24300, AT1G24320, AT1G24330, AT1G24388, AT1G24420, AT1G24440, AT1G24480, AT1G24485, AT1G24570, AT1G24575, AT1G24577, AT1G24600, AT1G24650, AT1G24735, AT1G25230, AT1G25240, AT1G25260,
AT1G25300, AT1G25320, AT1G25400, AT1G25472, AT1G25500, AT1G25530, AT1G25570, AT1G26180, AT1G26190, AT1G26235, AT1G26330, AT1G26450, AT1G26540, AT1G26550, AT1G26558, AT1G26590, AT1G26610, AT1G26680, AT1G26720, AT1G26761, AT1G26790, AT1G26796, AT1G26798, AT1G26799, AT1G26850,
AT1G26921, AT1G26930, AT1G26940, AT1G26970, AT1G27040, AT1G27050, AT1G27135, AT1G27160, AT1G27170, AT1G27190, AT1G27200, AT1G27220, AT1G27240, AT1G27250, AT1G27290, AT1G27385, AT1G27420, AT1G27430, AT1G27461, AT1G27540, AT1G27565, AT1G27595, AT1G27690, AT1G27700, AT1G27710,
AT1G27750, AT1G27752, AT1G27850, AT1G27890, AT1G27900, AT1G27921, AT1G28000, AT1G28007, AT1G28030, AT1G28060, AT1G28080, AT1G28090, AT1G28100, AT1G28120, AT1G28160, AT1G28190, AT1G28305, AT1G28306, AT1G28390, AT1G28395, AT1G28400, AT1G28570, AT1G28630, AT1G28710, AT1G28740,
AT1G28750, AT1G28760, AT1G28800, AT1G28810, AT1G28930, AT1G28940, AT1G28950, AT1G29010, AT1G29025, AT1G29160, AT1G29290, AT1G29320, AT1G29370, AT1G29380, AT1G29520, AT1G29530, AT1G29540, AT1G29550, AT1G29560, AT1G29640, AT1G29660, AT1G29670, AT1G29785, AT1G29790, AT1G29810,
AT1G29820, AT1G29850, AT1G29950, AT1G29951, AT1G29952, AT1G29965, AT1G29980, AT1G30016, AT1G30050, AT1G30070, AT1G30080, AT1G30160, AT1G30250, AT1G30280, AT1G30282, AT1G30320, AT1G30440, AT1G30470, AT1G30540, AT1G30550, AT1G30600, AT1G30660, AT1G30710, AT1G30740, AT1G30780,
AT1G30820, AT1G30830, AT1G30845, AT1G30860, AT1G30870, AT1G30910, AT1G30925, AT1G30930, AT1G30972, AT1G30990, AT1G31040, AT1G31050, AT1G31090, AT1G31250, AT1G31300, AT1G31310, AT1G31319, AT1G31380, AT1G31410, AT1G31430, AT1G31440, AT1G31540, AT1G31660, AT1G31690, AT1G31760,
AT1G31772, AT1G31850, AT1G31870, AT1G31875, AT1G31910, AT1G31940, AT1G32020, AT1G32030, AT1G32090, AT1G32120, AT1G32172, AT1G32280, AT1G32290, AT1G32360, AT1G32460, AT1G32470, AT1G32585, AT1G32670, AT1G32700, AT1G32740, AT1G32780, AT1G32860, AT1G32928, AT1G32930, AT1G32970,
AT1G32980, AT1G33050, AT1G33055, AT1G33100, AT1G33110, AT1G33170, AT1G33250, AT1G33260, AT1G33340, AT1G33420, AT1G33440, AT1G33475, AT1G33480, AT1G33607, AT1G33610, AT1G33612, AT1G33680, AT1G33710, AT1G33760, AT1G33770, AT1G33790, AT1G33830, AT1G33840, AT1G33900, AT1G33910,
AT1G33950, AT1G34010, AT1G34030, AT1G34050, AT1G34150, AT1G34320, AT1G34360, AT1G34419, AT1G34420, AT1G34470, AT1G34500, AT1G34560, AT1G34575, AT1G34640, AT1G34750, AT1G35150, AT1G35190, AT1G35255, AT1G35290, AT1G35330, AT1G35350, AT1G35537, AT1G35560, AT1G35625, AT1G36050,
AT1G36070, AT1G36100, AT1G36230, AT1G36240, AT1G36350, AT1G36380, AT1G36622, AT1G36640, AT1G36730, AT1G36732, AT1G36920, AT1G36925, AT1G36942, AT1G36950, AT1G36970, AT1G36980, AT1G42430, AT1G42440, AT1G42700, AT1G42980, AT1G43000, AT1G43005, AT1G43010, AT1G43145, AT1G43171,
AT1G43666, AT1G43680, AT1G43690, AT1G43810, AT1G43910, AT1G44020, AT1G44030, AT1G44120, AT1G44160, AT1G44542, AT1G44608, AT1G44740, AT1G44760, AT1G44790, AT1G44810, AT1G44820, AT1G44830, AT1G44890, AT1G45010, AT1G45150, AT1G45170, AT1G45180, AT1G45243, AT1G45332, AT1G45403,
AT1G46840, AT1G47271, AT1G47278, AT1G47300, AT1G47310, AT1G47317, AT1G47330, AT1G47340, AT1G47370, AT1G47390, AT1G47395, AT1G47410, AT1G47470, AT1G47480, AT1G47495, AT1G47497, AT1G47670, AT1G47680, AT1G47740, AT1G47765, AT1G47780, AT1G47790, AT1G47800, AT1G47810, AT1G47830,
AT1G47885, AT1G47900, AT1G47915, AT1G47920, AT1G47970, AT1G47980, AT1G48040, AT1G48070, AT1G48080, AT1G48090, AT1G48180, AT1G48190, AT1G48195, AT1G48200, AT1G48210, AT1G48220, AT1G48390, AT1G48400, AT1G48450, AT1G48460, AT1G48510, AT1G48530, AT1G48540, AT1G48570, AT1G48580,
AT1G48590, AT1G48610, AT1G48730, AT1G48745, AT1G48750, AT1G48830, AT1G48840, AT1G48870, AT1G49010, AT1G49050, AT1G49170, AT1G49200, AT1G49210, AT1G49230, AT1G49260, AT1G49310, AT1G49360, AT1G49390, AT1G49405, AT1G49420, AT1G49470, AT1G49475, AT1G49500, AT1G49560, AT1G49580,
AT1G49610, AT1G49740, AT1G49800, AT1G49920, AT1G49930, AT1G49960, AT1G49990, AT1G50020, AT1G50040, AT1G50060, AT1G50080, AT1G50100, AT1G50110, AT1G50325, AT1G50380, AT1G50440, AT1G50470, AT1G50570, AT1G50603, AT1G50660, AT1G50670, AT1G50691, AT1G50730, AT1G50750, AT1G50760,
AT1G50820, AT1G50830, AT1G50930, AT1G50950, AT1G50954, AT1G50980, AT1G51040, AT1G51130, AT1G51200, AT1G51230, AT1G51300, AT1G51310, AT1G51330, AT1G51340, AT1G51350, AT1G51355, AT1G51400, AT1G51405, AT1G51480, AT1G51520, AT1G51530, AT1G51538, AT1G51570, AT1G51580, AT1G51645,
AT1G51720, AT1G51730, AT1G51790, AT1G51805, AT1G51820, AT1G51823, AT1G51830, AT1G51890, AT1G51970, AT1G52110, AT1G52140, AT1G52180, AT1G52191, AT1G52300, AT1G52315, AT1G52320, AT1G52342, AT1G52350, AT1G52360, AT1G52370, AT1G52420, AT1G52450, AT1G52490, AT1G52560, AT1G52565,
AT1G52695, AT1G52700, AT1G52730, AT1G52750, AT1G52820, AT1G52857, AT1G52900, AT1G53010, AT1G53023, AT1G53030, AT1G53035, AT1G53039, AT1G53040, AT1G53050, AT1G53060, AT1G53070, AT1G53163, AT1G53190, AT1G53200, AT1G53210, AT1G53260, AT1G53265, AT1G53282, AT1G53285, AT1G53290,
AT1G53345, AT1G53380, AT1G53400, AT1G53430, AT1G53440, AT1G53460, AT1G53610, AT1G53625, AT1G53633, AT1G53645, AT1G53660, AT1G53705, AT1G53780, AT1G53785, AT1G53790, AT1G53800, AT1G53815, AT1G53820, AT1G53980, AT1G54020, AT1G54095, AT1G54220, AT1G54230, AT1G54240, AT1G54310,
AT1G54440, AT1G54450, AT1G54460, AT1G54550, AT1G54720, AT1G54775, AT1G54790, AT1G54820, AT1G54850, AT1G54950, AT1G54980, AT1G55170, AT1G55200, AT1G55207, AT1G55210, AT1G55220, AT1G55230, AT1G55265, AT1G55270, AT1G55340, AT1G55360, AT1G55380, AT1G55475, AT1G55525, AT1G55530,
AT1G55550, AT1G55615, AT1G55650, AT1G55680, AT1G55800, AT1G55840, AT1G55928, AT1G55950, AT1G55960, AT1G56150, AT1G56210, AT1G56230, AT1G56320, AT1G56400, AT1G56415, AT1G56418, AT1G56553, AT1G56555, AT1G56612, AT1G56620, AT1G56660, AT1G56680, AT1G57540, AT1G57610, AT1G57613,
AT1G57660, AT1G57700, AT1G57710, AT1G57720, AT1G57760, AT1G57775, AT1G57790, AT1G57850, AT1G58007, AT1G58060, AT1G58070, AT1G58090, AT1G58110, AT1G58242, AT1G58400, AT1G58410, AT1G58420, AT1G58590, AT1G59453, AT1G59535, AT1G59550, AT1G59630, AT1G59660, AT1G59690, AT1G59710,
AT1G59780, AT1G59885, AT1G60010, AT1G60060, AT1G60070, AT1G60080, AT1G60095, AT1G60130, AT1G60160, AT1G60230, AT1G60300, AT1G60320, AT1G60505, AT1G60610, AT1G60640, AT1G60670, AT1G60680, AT1G60820, AT1G60890, AT1G60900, AT1G60970, AT1G60990, AT1G61000, AT1G61065, AT1G61080,
AT1G61090, AT1G61105, AT1G61165, AT1G61170, AT1G61180, AT1G61230, AT1G61240, AT1G61310, AT1G61320, AT1G61350, AT1G61370, AT1G61500, AT1G61550, AT1G61575, AT1G61600, AT1G61730, AT1G61750, AT1G61760, AT1G61890, AT1G61910, AT1G61920, AT1G61980, AT1G62030, AT1G62045, AT1G62050,
AT1G62060, AT1G62070, AT1G62085, AT1G62170, AT1G62210, AT1G62250, AT1G62270, AT1G62305, AT1G62310, AT1G62320, AT1G62330, AT1G62350, AT1G62500, AT1G62510, AT1G62660, AT1G62770, AT1G62780, AT1G62790, AT1G62840, AT1G62870, AT1G62880, AT1G63080, AT1G63105, AT1G63110, AT1G63205,
AT1G63206, AT1G63220, AT1G63240, AT1G63290, AT1G63295, AT1G63300, AT1G63410, AT1G63420, AT1G63430, AT1G63470, AT1G63480, AT1G63510, AT1G63520, AT1G63535, AT1G63540, AT1G63570, AT1G63580, AT1G63660, AT1G63720, AT1G63730, AT1G63740, AT1G63810, AT1G63820, AT1G63830, AT1G63855,
AT1G63950, AT1G63960, AT1G64050, AT1G64065, AT1G64140, AT1G64142, AT1G64150, AT1G64180, AT1G64235, AT1G64290, AT1G64310, AT1G64330, AT1G64355, AT1G64380, AT1G64405, AT1G64470, AT1G64540, AT1G64563, AT1G64610, AT1G64620, AT1G64625, AT1G64700, AT1G64760, AT1G64830, AT1G64840,
AT1G64870, AT1G64920, AT1G65010, AT1G65032, AT1G65050, AT1G65070, AT1G65160, AT1G65342, AT1G65481, AT1G65483, AT1G65484, AT1G65690, AT1G65710, AT1G65720, AT1G65780, AT1G65810, AT1G65830, AT1G65845, AT1G65850, AT1G65900, AT1G65907, AT1G65920, AT1G66020, AT1G66070, AT1G66080,
AT1G66090, AT1G66173, AT1G66235, AT1G66360, AT1G66420, AT1G66430, AT1G66450, AT1G66460, AT1G66480, AT1G66490, AT1G66500, AT1G66620, AT1G66720, AT1G66760, AT1G66855, AT1G66860, AT1G66880, AT1G66890, AT1G66900, AT1G67000, AT1G67050, AT1G67120, AT1G67150, AT1G67190, AT1G67238,
AT1G67270, AT1G67310, AT1G67325, AT1G67330, AT1G67340, AT1G67420, AT1G67520, AT1G67530, AT1G67590, AT1G67600, AT1G67623, AT1G67640, AT1G67650, AT1G67660, AT1G67720, AT1G67780, AT1G67785, AT1G67792, AT1G67800, AT1G67850, AT1G67880, AT1G68070, AT1G68160, AT1G68220, AT1G68238,
AT1G68280, AT1G68330, AT1G68340, AT1G68350, AT1G68360, AT1G68400, AT1G68410, AT1G68420, AT1G68430, AT1G68470, AT1G68500, AT1G68552, AT1G68568, AT1G68585, AT1G68710, AT1G68730, AT1G68780, AT1G68810, AT1G68820, AT1G68862, AT1G68920, AT1G68935, AT1G68940, AT1G68945, AT1G68960,
AT1G68970, AT1G68980, AT1G69060, AT1G69170, AT1G69190, AT1G69250, AT1G69252, AT1G69290, AT1G69330, AT1G69360, AT1G69420, AT1G69430, AT1G69485, AT1G69520, AT1G69570, AT1G69572, AT1G69580, AT1G69610, AT1G69650, AT1G69660, AT1G69680, AT1G69790, AT1G69818, AT1G69825, AT1G69840,
AT1G69860, AT1G69900, AT1G69910, AT1G69990, AT1G70000, AT1G70020, AT1G70030, AT1G70040, AT1G70110, AT1G70120, AT1G70130, AT1G70150, AT1G70200, AT1G70209, AT1G70250, AT1G70270, AT1G70280, AT1G70340, AT1G70380, AT1G70390, AT1G70400, AT1G70430, AT1G70470, AT1G70480, AT1G70550,
AT1G70581, AT1G70630, AT1G70740, AT1G70770, AT1G70780, AT1G70782, AT1G70810, AT1G70870, AT1G70944, AT1G70950, AT1G70960, AT1G70970, AT1G70990, AT1G71000, AT1G71015, AT1G71020, AT1G71110, AT1G71140, AT1G71360, AT1G71420, AT1G71430, AT1G71480, AT1G71528, AT1G71680, AT1G71690,
AT1G71695, AT1G71700, AT1G71810, AT1G71828, AT1G71866, AT1G71870, AT1G71900, AT1G71950, AT1G71970, AT1G72010, AT1G72110, AT1G72120, AT1G72140, AT1G72141, AT1G72160, AT1G72170, AT1G72175, AT1G72180, AT1G72210, AT1G72240, AT1G72416, AT1G72490, AT1G72500, AT1G72570, AT1G72580,
AT1G72590, AT1G72600, AT1G72700, AT1G72720, AT1G72790, AT1G72800, AT1G72860, AT1G72890, AT1G72950, AT1G72960, AT1G73066, AT1G73110, AT1G73120, AT1G73130, AT1G73180, AT1G73350, AT1G73380, AT1G73390, AT1G73440, AT1G73610, AT1G73620, AT1G73660, AT1G73760, AT1G73770, AT1G73850,
AT1G73875, AT1G73890, AT1G73900, AT1G73950, AT1G74010, AT1G74120, AT1G74140, AT1G74150, AT1G74410, AT1G74490, AT1G74510, AT1G74545, AT1G74580, AT1G74610, AT1G74620, AT1G74630, AT1G74680, AT1G74790, AT1G74860, AT1G74870, AT1G75050, AT1G75060, AT1G75070, AT1G75090, AT1G75170,
AT1G75180, AT1G75190, AT1G75200, AT1G75210, AT1G75230, AT1G75260, AT1G75295, AT1G75388, AT1G75400, AT1G75490, AT1G75560, AT1G75620, AT1G75710, AT1G75717, AT1G75740, AT1G75760, AT1G75800, AT1G75810, AT1G75880, AT1G75890, AT1G75891, AT1G75980, AT1G76070, AT1G76110, AT1G76120,
AT1G76140, AT1G76190, AT1G76230, AT1G76250, AT1G76280, AT1G76290, AT1G76350, AT1G76360, AT1G76380, AT1G76405, AT1G76440, AT1G76450, AT1G76470, AT1G76550, AT1G76580, AT1G76590, AT1G76610, AT1G76620, AT1G76660, AT1G76700, AT1G76770, AT1G76800, AT1G76870, AT1G76878, AT1G76880,
AT1G76892, AT1G76910, AT1G76954, AT1G76994, AT1G77020, AT1G77040, AT1G77060, AT1G77122, AT1G77145, AT1G77150, AT1G77160, AT1G77220, AT1G77250, AT1G77290, AT1G77310, AT1G77400, AT1G77405, AT1G77460, AT1G77480, AT1G77500, AT1G77520, AT1G77525, AT1G77560, AT1G77580, AT1G77655,
AT1G77660, AT1G77670, AT1G77680, AT1G77700, AT1G77750, AT1G77800, AT1G77810, AT1G77830, AT1G77840, AT1G77880, AT1G77885, AT1G77890, AT1G77930, AT1G77940, AT1G77992, AT1G78010, AT1G78110, AT1G78180, AT1G78250, AT1G78265, AT1G78310, AT1G78410, AT1G78450, AT1G78480, AT1G78500,
AT1G78520, AT1G78530, AT1G78720, AT1G78730, AT1G78810, AT1G78820, AT1G78850, AT1G78860, AT1G78865, AT1G78880, AT1G78882, AT1G78890, AT1G78940, AT1G79020, AT1G79030, AT1G79260, AT1G79420, AT1G79480, AT1G79510, AT1G79520, AT1G79620, AT1G79640, AT1G79780, AT1G79870, AT1G79910,
AT1G79970, AT1G79980, AT1G79990, AT1G80000, AT1G80120, AT1G80170, AT1G80220, AT1G80245, AT1G80280, AT1G80360, AT1G80380, AT1G80440, AT1G80450, AT1G80500, AT1G80510, AT1G80520, AT1G80530, AT1G80540, AT1G80580, AT1G80620, AT1G80630, AT1G80640, AT1G80690, AT1G80700, AT1G80810,
AT1G80831, AT1G80865, AT1G80870, AT1G80930, AT1G80940, AT1G80970, AT2G01023, AT2G01210, AT2G01220, AT2G01275, AT2G01410, AT2G01422, AT2G01460, AT2G01580, AT2G01630, AT2G01640, AT2G01680, AT2G01710, AT2G01780, AT2G01800, AT2G01818, AT2G01820, AT2G01913, AT2G01970, AT2G01990,
AT2G02026, AT2G02030, AT2G02103, AT2G02160, AT2G02170, AT2G02290, AT2G02400, AT2G02410, AT2G02515, AT2G02520, AT2G02600, AT2G02650, AT2G02700, AT2G02870, AT2G02880, AT2G02890, AT2G02900, AT2G03000, AT2G03180, AT2G03230, AT2G03250, AT2G03410, AT2G03420, AT2G03470, AT2G03500,
AT2G03505, AT2G03560, AT2G03610, AT2G03630, AT2G03740, AT2G03770, AT2G03780, AT2G03810, AT2G03821, AT2G03822, AT2G03931, AT2G03932, AT2G03933, AT2G03937, AT2G03938, AT2G03955, AT2G04020, AT2G04037, AT2G04045, AT2G04050, AT2G04070, AT2G04230, AT2G04235, AT2G04305, AT2G04370,
AT2G04380, AT2G04400, AT2G04495, AT2G04500, AT2G04520, AT2G04675, AT2G04750, AT2G04865, AT2G04870, AT2G04900, AT2G04925, AT2G05050, AT2G05060, AT2G05260, AT2G05270, AT2G05294, AT2G05330, AT2G05350, AT2G05360, AT2G05370, AT2G05400, AT2G05420, AT2G05500, AT2G05510, AT2G05540,
AT2G05580, AT2G05632, AT2G05645, AT2G05720, AT2G05760, AT2G05786, AT2G05790, AT2G05830, AT2G05910, AT2G05914, AT2G05915, AT2G05920, AT2G06020, AT2G06095, AT2G06420, AT2G06500, AT2G06562, AT2G07042, AT2G07180, AT2G07190, AT2G07200, AT2G07215, AT2G07280, AT2G07362, AT2G07687,
AT2G08986, AT2G10020, AT2G10537, AT2G10550, AT2G10931, AT2G10940, AT2G10965, AT2G10975, AT2G11270, AT2G11620, AT2G11623, AT2G11891, AT2G12405, AT2G12461, AT2G12475, AT2G12557, AT2G12905, AT2G12945, AT2G13295, AT2G13450, AT2G13463, AT2G13500, AT2G13630, AT2G13665, AT2G13690,
AT2G13720, AT2G13840, AT2G13900, AT2G14045, AT2G14060, AT2G14070, AT2G14160, AT2G14247, AT2G14270, AT2G14288, AT2G14289, AT2G14290, AT2G14390, AT2G14690, AT2G14692, AT2G14810, AT2G14830, AT2G14835, AT2G14850, AT2G14900, AT2G15170, AT2G15240, AT2G15270, AT2G15292, AT2G15300,
AT2G15320, AT2G15325, AT2G15340, AT2G15345, AT2G15440, AT2G15555, AT2G15590, AT2G15610, AT2G15730, AT2G15830, AT2G15980, AT2G16005, AT2G16018, AT2G16019, AT2G16020, AT2G16050, AT2G16200, AT2G16220, AT2G16230, AT2G16240, AT2G16245, AT2G16250, AT2G16270, AT2G16290, AT2G16340,
AT2G16405, AT2G16510, AT2G16575, AT2G16592, AT2G16630, AT2G16660, AT2G16750, AT2G16835, AT2G16880, AT2G16881, AT2G16955, AT2G16960, AT2G16980, AT2G17036, AT2G17050, AT2G17060, AT2G17080, AT2G17110, AT2G17140, AT2G17305, AT2G17320, AT2G17442, AT2G17525, AT2G17540, AT2G17650,
AT2G17670, AT2G17723, AT2G17760, AT2G17845, AT2G17860, AT2G17880, AT2G17920, AT2G17990, AT2G18070, AT2G18140, AT2G18150, AT2G18162, AT2G18180, AT2G18190, AT2G18193, AT2G18220, AT2G18240, AT2G18360, AT2G18370, AT2G18400, AT2G18410, AT2G18530, AT2G18570, AT2G18590, AT2G18600,
AT2G18630, AT2G18740, AT2G18750, AT2G18770, AT2G18780, AT2G18876, AT2G18890, AT2G18910, AT2G18920, AT2G18930, AT2G18938, AT2G19010, AT2G19090, AT2G19120, AT2G19130, AT2G19146, AT2G19160, AT2G19180, AT2G19210, AT2G19220, AT2G19290, AT2G19300, AT2G19360, AT2G19400, AT2G19420,
AT2G19440, AT2G19460, AT2G19540, AT2G19572, AT2G19582, AT2G19610, AT2G19650, AT2G19660, AT2G19700, AT2G19710, AT2G19750, AT2G19790, AT2G19796, AT2G19802, AT2G19850, AT2G19970, AT2G20010, AT2G20050, AT2G20060, AT2G20100, AT2G20142, AT2G20170, AT2G20320, AT2G20463, AT2G20595,
AT2G20597, AT2G20613, AT2G20616, AT2G20618, AT2G20620, AT2G20625, AT2G20690, AT2G20721, AT2G20722, AT2G20723, AT2G20725, AT2G20740, AT2G20805, AT2G20830, AT2G20835, AT2G21080, AT2G21100, AT2G21130, AT2G21185, AT2G21188, AT2G21190, AT2G21195, AT2G21210, AT2G21220, AT2G21235,
AT2G21300, AT2G21420, AT2G21500, AT2G21640, AT2G21655, AT2G21670, AT2G21680, AT2G21860, AT2G21920, AT2G22050, AT2G22070, AT2G22080, AT2G22160, AT2G22220, AT2G22230, AT2G22270, AT2G22345, AT2G22426, AT2G22460, AT2G22482, AT2G22510, AT2G22520, AT2G22600, AT2G22660, AT2G22720,
AT2G22730, AT2G22760, AT2G22790, AT2G22795, AT2G22802, AT2G22900, AT2G22930, AT2G22941, AT2G23040, AT2G23118, AT2G23120, AT2G23142, AT2G23160, AT2G23321, AT2G23348, AT2G23360, AT2G23370, AT2G23400, AT2G23440, AT2G23450, AT2G23520, AT2G23530, AT2G23672, AT2G23680, AT2G23700
